Gene list: Cholic Acid
Species: Homo sapiens
Database: Harmonizome dataset CTD Gene-Chemical Interactions
Description: A bile acid that is 5beta-cholan-24-oic acid bearing three alpha-hydroxy substituents at position 3, 7 and 12. (Chemical Entities of Biological Interest Ontology, CHEBI_16359)
Link: http://ctdbase.org/detail.go?type=chem&acc=D019826
Set type: chemical
Association: gene-chemical associations by manual literature curation
Measurement: association by literature curation

Genes (39):
GSTM1, PIK3R5, ABCC2, GSTA4, SLCO1B3, FOSL1, NR1H3, RIF1, VDR, CAT, CYP3A4, IL33R, MCM3, GSTA3, CHEK1, AKR1C4, STMN1, ABCB11, SQSTM1, PON1, TFRC, SULT2A1, ABCC1, LRP2, CYP7A1,
GSTA1, MAP1LC3B, IL1B, VEGFA, GPBAR1, HELLS, SLC10A1, SLCO1B1, ORM2, GSTM2, SLC2A1, NR1H4, ORM1, SLC27A5
